# CAMK2G human kinase ARCHS4 coexpression

Organism: Homo sapiens
Source: Enrichr library ARCHS4 Kinases Coexp
Set type: genes whose expression correlates most with the named gene across public RNA-seq samples
Resource: http://amp.pharm.mssm.edu/archs4

Genes (299):
ABCA2, ABLIM2, ABR, ADAM11, ADAM22, ADCY1, ADGRB2, ADORA1, AGAP2, AIFM3, AK5, ANKRD24, APBA1, APBB1, APLP1, ARHGDIG, ARHGEF25, ARHGEF4, ARNT2, ASPNAT, ATP13A2, ATP1A2, ATP1A3, ATP1B2, ATP2B2,
ATP2B3, ATP6V0A1, ATP6V0E2, B3GAT1, B4GAT1, BIN1, BRSK1, BRSK2, BSN, CA11, CABP1, CACNB1, CACNG3, CADM3, CALM1, CALM3, CALY, CAMK2A, CAMK2B, CAMKK1, CAMKK2, CAMTA2, CARNS1, CASKIN1, CASQ1,
CASTOR3P, CBX7, CCDC92, CCK, CDH22, CDIP1, CDK5R2, CEND1, CHD5, CHN1, CHRM1, CLCN4, CLEC2L, CLIP3, CLSTN1, CLSTN3, CNTNAP1, CORO6, CPLX2, CPNE6, CRTC1, CRY2, CTXN3, DBNDD2, DDN,
DGKZ, DIRAS1, DIRAS2, DLG4, DLGAP1, DMTN, DNAJB2, DNAJC6, DNM1, DOCK3, DUSP26, DUSP8, DYNLL2, EEF1A2, ENO2, EPB41L1, FAIM2, FAM131B, FAM163B, FAM219A, FBXO2, FBXO41, FXYD1, FXYD7, GABARAPL1,
GABBR1, GABRA1, GABRD, GAS7, GDI1, GNAO1, GOLGA7B, GPR162, GPRC5B, GRIN1, GRIN2C, HAPLN4, HCN2, HHATL, HPCA, HPCAL4, HSPA12A, IDS, IGSF8, IL17D, IQSEC1, IQSEC2, IQSEC3, ITPK1, JPH3,
JPH4, KCNA1, KCNA2, KCNAB2, KCNC3, KCNH3, KCNJ12, KCNJ4, KCNJ9, KCNQ2, KCNS1, KCNT1, KCTD2, KIAA0513, KIF1A, KIF3C, KIF5A, KIFC2, KLC2, KNDC1, LGI3, LMTK1, LMTK3, LRTM2, LYNX1,
MADD, MAG, MAP1A, MAP3K10, MAP6D1, MAPK8IP1, MAPK8IP2, MAPK8IP3, MAPRE3, MAPT, MCF2L, MGAT5B, MT3, MTSS2, MTURN, MYO18A, NACC2, NAPB, NCDN, NCS1, NDRG2, NDRG3, NDRG4, NEURL1, NGEF,
NPTXR, NRGN, NRXN2, NXPH3, NYAP1, OLFM1, OPCML, PACSIN1, PADI2, PALM, PANX2, PAQR6, PCDHGC5, PDZD4, PHF24, PHYHIP, PI4KA, PINK1, PIP4K2B, PIP5K1C, PITPNM3, PKD1, PLEKHB1, PNMA3, PNMA8B,
PPFIA3, PPFIA4, PPP2R2C, PPP2R5B, PPP3CB, PPP3R1, PRKACA, PRKAR1B, PRKCZ, PRRT1, PRRT2, PSD, PTGDS, PYGM, RAB11FIP4, RAB3A, RAB6B, RAP1GAP, RAPGEF4, RASGRF1, RBFOX1, RCAN2, RIMS3, RP5-1187M17.10, RPH3A,
RTN2, RTN3, RUNDC3A, RYR1, SCAMP5, SCN1B, SCN2B, SCN4B, SCN8A, SEPTIN4, SEPTIN5, SEZ6L2, SH3GL2, SHISA4, SLC12A5, SLC17A7, SLC22A17, SLC25A23, SLC6A17, SLC6A7, SLC8A2, SMARCD3, SNAP25, SNAP91, SNCB,
SNPH, SNTA1, SOHLH1, SPARCL1, SPOCK2, SPRYD3, SPTBN4, SRCIN1, STMN3, STX1A, STX1B, STXBP1, SULT4A1, SV2A, SV2B, SYN1, SYN2, SYNGR1, SYNPO, SYP, SYT1, SYT11, TCEAL6, TEF, THRA,
TLE5, TMEM130, TMEM151A, TMEM151B, TMEM38A, TMEM59L, TMOD2, TNK2, TOM1L2, TPPP, TSPAN7, TTBK1, TUBB4A, UNC13A, UNC5A, VAMP1, VAMP2, VSNL1, VXN, WBP2, YPEL3, YWHAH, ZER1, ZNF365
